Organism: Mus musculus
Source: MSigDB 2026.2.Mm, Mammalian Phenotype Ontology

Members (83):
Adam19, Aldh1a2, Ate1, Atmin, Bmpr2, Brd2, Carm1, Cc2d2a, Ccp110, Cert1, Cfc1, Chrd, Chtop, Cited2, Cplane1, Cplane2, Dhx35, Dock1, Dvl2, Dvl3, Ece1, Ednra, Fbln1, Fgf8, Fgfr2,
Flna, Foxp1, Fuz, Gata3, Gata4, Hoxa3, Ift140, Ift88, Jun, Lama5, Lrp2, Ltbp1, Map2k5, Mecom, Meis2, Morc2a, Mosmo, Mrtfb, Ndst1, Nf1, Nrp1, Ntf3, Ntrk3, Nxn, Parva,
Pax3, Pbx1, Pcsk5, Pcsk6, Pierce1, Pitx2, Plxnd1, Pnn, Psph, Qsox1, Rdh10, Rxra, Sema3c, Setd5, Sh3pxd2a, Smad6, Snx17, Sox11, Sox4, Ssr1, Ssr2, Tab1, Tbc1d32, Tbx1, Tbx2,
Tcf7l2, Tfap2a, Tgfb2, Tgfbr3, Vangl2, Vegfa, Wdpcp, Wnt5a

Set: MP_ABNORMAL_TRUNCUS_ARTERIOSUS_SEPTATION
anomaly in the process of dividing the common arterial trunk arising out of both heart ventricles to divide into the aorta and pulmonary artery during development
Exact source: MP:0010454
